Disease: Stevens-Johnson syndrome
Species: Caenorhabditis elegans
Database: Alliance of Genome Resources disease annotations
Description: A skin disease that is characterized by ulceration of less than 10 percent of the surface area of the body. The disease is often precipitated by the use of medications, such as antibiotics or antiepileptics, or onset of infection.
Identifier: DOID:0050426
Synonyms: drug-induced Stevens-Johnson syndrome; Lyell's Syndrome; Lyell's Syndromes; Lyell Syndrome; Mycoplasma Induced Stevens Johnson Syndrome; Nonstaphylococcal Scalded Skin Syndrome
Parent terms: is a erythema multiforme; is a syndrome; is a Drug Eruptions; is a stomatitis
Evidence codes: IEA electronic annotation

Associated genes (3):
- nfki-1 (ANK repeat-containing protein nipk-1): implicated via orthology, IEA based on Nfkbiz (Mmu)
- gst-10 (Glutathione S-transferase P 10;glutathione transferase): implicated via orthology, IEA based on GSTM1 (Hsa)
- gst-23 (Glutathione S-transferase): implicated via orthology, IEA based on GSTM1 (Hsa)
